Organism: Homo sapiens
Source: Enrichr library Rummagene signatures
Set type: gene sets mined from supplementary tables of open-access papers
Resource: https://rummagene.com/

Labelled up (1704):
NEK10, EMP3, RABL2A, CENPI, ABHD16A, NKAP, LRP6, TIMM23B, SLC10A4, MBNL2, MBIP, LAS1L, D2HGDH, CCDC15, TMEM185A, TTC39C, CIB2, NCAPH2, PLEKHH2, SLC41A2, BLOC1S2, TMEM201, CWC22, MMUT, FOXF1,
PHACTR2, XIAP, ZC3HC1, EIF3F, DXO, ZCCHC14, PAWR, LSM2, OSGEPL1, CMTM8, NDUFAF4, MUL1, TMEFF2, TM4SF20, USP38, DHX8, GFM1, PCBP3, EFNA2, MTPAP, LYRM7, UCHL3, ERMAP, RFC1, TOMM40L,
TMEM14C, DCAF4L1, SLC25A46, VPS13B, ST6GALNAC2, PON3, PIGH, CSTPP1, ALX1, TOP3B, KLHL2, GNAL, TTC1, MXD4, TMEM150C, TMTC2, FMO4, RUMY1, RUMY2, EID1, FMO5, CABCOCO1, LY75, CCDC171, CLASP1,
PNISR, METTL2B, SCYL3, MAP3K7, TARBP1, GRSF1, PDE7A, EIF2S3, CCNB1, SPATA4, IGSF9B, DYNC2H1, PLXNB2, NT5C2, SECTM1, SC5D, SLC40A1, CCT6A, UBA52, RREB1, HERC3, APPL1, NDUFS2, CCZ1, WBP1L,
ERICH6, COMMD3-BMI1, SDHB, THOP1, PSMB4, COX7B, MRPL52, RBM26, ZCCHC7, TNFRSF10B, HNRNPA1L3, COL13A1, UBE2V2, DENND4B, TADA1, DCK, CGB5, H4C15, LARP7, CLCC1, RXRB, MMGT1, LCMT2, NFATC2IP, GPR63,
BRWD3, NFE2L3, ANAPC10, NIPAL3, PSAP, EXOSC10, SVIP, MANEA, EPB41L2, GNG4, FAM47E, PRELID3B, NCK2, NEK4, FOXP1, GATC, ASH2L, COL5A2, NFKBIZ, ACTR6, GPR12, WDR73, AGRN, DTYMK, CCL2,
KRABD3, RASL10A, RNF2, MCM5, DNAJB4, RANGAP1, MYG1, AGTRAP, FXYD6, BCAR3, COX16, PRR5, CENPH, ZNF688, SLC35D4, ZCCHC18, MRTFA, GJA1, GAL3ST1, SYTL2, RPL7A, NFYB, IFT46, MTERF1, RUSF1,
SLC7A6, SMS, WDR44, MFN1, INPP5B, NME2P1, UBE2T, LY75-CD302, ZNF25, ELL3, ALDH7A1, EPB41L1, GADD45A, BAG5, ABCB10, B3GLCT, BEND5, ISG15, UFC1, TDP1, IQGAP2, RRM2, DLX3, BTBD6, KIF24,
MYSM1, NDST1, ATF7, AGGF1, ATP13A2, AIF1L, HAT1, IRAK2, VASP, TEF, H2AZ1, CABLES2, NOP9, PCDHGB1, TET2, AHCYL2, ZDHHC5, CISD3, ENPP5, NEK3, ANKRD39, ATP5F1B, MINDY3, VEGFC, NEU1,
CRBN, PSTK, POU3F1, H3C14, MED6, HMX1, CARD6, KLHL8, DCAF4L2, SYCP2L, TMEM214, ANKRD31, SH2B1, COBL, SH3KBP1, ZNF561, ZMAT3, PRAF2, JUNB, COX7A2P2, MCTP1, COX20, CLGN, ANAPC5, NME2,
TCEAL3, AHSA1, BCO1, ARL6IP5, TMEM130, H2BC13, PROSER1, APOOL, DAD1, TUBG1, CXCL3, DHFR, BFSP1, ATF3, IDE, MPG, UBE2M, TOP2A, TMEM230, RBM34, SLC22A17, WDR74, UTP20, INIP, TMCC1,
EXOC6, SAP18, PRRC2C, H3C15, RYK, MTCP1, CHL1, LMTK2, TOMM40, GNA11, CIT, CD83, RAP1GDS1, CLDN16, CENPB, COQ7, AMMECR1, THRAP3, TFE3, CLMP, ATP5MC1, FA2H, ATF1, LRRC41, SUV39H2,
NEK9, FGD4, ITPRIP, BICC1, SMC1A, DTL, ABI3BP, HAUS1, LYRM2, RDM1, STIP1, ZNF791, TMEM222, GSTO1, GRPEL2, PI4K2A, EIF3E, DMRTA1, ALDOA, KLHL24, RSPH9, NAA25, NOP2, ZNF174, PCMT1,
HIVEP2, FGF8, RNF139, PRRC1, CHRNB2, RNASEH2C, CPSF4, PSMA7, COX8A, TXN2, INSR, N4BP1, IQSEC1, RNASE11, METTL3, AP2A2, POLR3H, ADAT2, STX17, CRLF3, LAGE3, RDX, IQUB, SLC35F2, CKAP5,
ELL, RPF1, CABYR, KRR1, HFE, RAD18, RPL35A, SENP1, RIBC2, KDM2A, OLFML2B, ACAP2, GRK1, RPRD1B, MORC3, PIGK, RMI2, SYNDIG1, CYSTM1, RBMX, PLS3, HBS1L, CASP5, PCDHA2, NAGA,
VAV3, GABPB1, DYNC2I1, DHX34, MED17, CCNT2, DNAJC8, TUBGCP4, MBD4, HSD17B6, IQGAP1, SRGAP3, DUSP1, PCDHB5, ERC2, ZHX3, FMNL2, ADSL, F3, FAM114A1, H3C13, R3HDM4, FLRT2, PPIA, ETAA1,
TCF19, MED11, GOLM2, CDKN2D, KIRREL3, BIRC8, GCSH, PPP1R8, SNRPGP15, KDM4E, TAF7, BEST3, KIF18B, GPR83, APOL2, ACOT12, ANKRD10, DTNBP1, RNF20, PPRC1, LACTB2, ZNF280B, LRIG2, SCUBE1, CWC25,
SLC35E2B, EPHB1, HACD2, DTWD2, UTS2B, GALNT1, ETHE1, POT1, ABCC9, SCAF4, KDM4F, CCDC198, CCNJL, GBP1, TC2N, RAB11FIP4, KCNJ5, GCHFR, ZC3H11A, ORC5, GALK2, SIRT7, DIXDC1, TMEM245, UBR1,
SNRPC, ZNF583, ADHFE1, TMEM254, ZNF410, FHIP2A, GNL2, CTSL, H2AC19, RNF44, SLC31A1, BMPR1B, ZNF569, C2CD5, SMAP1, DUSP4, SLC25A30, ATAD2, LRFN3, RGS20, ALKBH7, TAF12, RPL11, CGB3, RAB8A,
TIPARP, MRPL22, CUEDC2, PNN, UQCC4, MRPL42, HEXIM1, RGS2, IDH3B, GUF1, HIBADH, SERPINB6, CHRNA5, GUCY1A1, CZIB, SNRPG, CCNY, GBP2, RTF2, MIS18A, HELB, QSOX2, ZSCAN18, VASH2, RNF123,
SOX14, USP32, TCAIM, MLKL, KYNU, ATOH7, RIMBP2, DEUP1, ATF7IP, TTC9B, CENPF, WDR43, UBE2J1, SDHC, EFCAB3, MIS12, MLLT1, ZBTB43, SH3BP4, DESI1, TDRD5, PITRM1, TRMO, SEC13, NET1,
PLPP4, GPHRA, CDIP1, RIN1, YWHAB, TTC3, TCAF1, FTO, CTBP1, MMAA, TMEM184C, MBTPS2, GRHPR, ZC3H13, MCCC2, HACD3, DHX35, TOR1AIP2, PER1, ZNF354A, TMEM8B, NBR1, TSNAX, TCIM, FAM193B,
NUSAP1, GAREM1, CETN3, RNF181, POLR2B, HDHD2, LRPPRC, CORIN, CCZ1B, FAM163A, TERT, PCNX4, CFLAR, CDKN3, ABCC2, RPLP0P6, RXYLT1, SNAPC4, FIP1L1, PFKL, CLIC4, TFIP11, KIAA2013, H1-10, CAND1,
FHL2, ABCA3, SH3BGRL, CTTNBP2NL, PKD1, FLCN, TIMM23, LPAR1, ZNF420, SDF2L1, EID2, MYCBP2, RPS6, LRRC75B, DMAC2, MBOAT2, EMP1, VANGL1, C1D, PPIE, IKBKE, H2AC18, ZBBX, BLMH, GSPT2,
PNPLA8, H4C4, SLC7A11, DTNB, DVL2, GLB1L3, PSMG4, ADAMTS12, RSL24D1, WARS1, RWDD2B, SLC25A28, IER5, LRCH3, COPZ1, CLASP2, MRPS33, PABIR3, TBL3, EHMT1, CTNNA1, GNPNAT1, HTR6, SGK3, IL6ST,
ZNF143, PACSIN2, ARL14EP, DCLRE1C, ERI1, CMBL, RPS27, CCDC32, MPZL3, SLC6A6, PSEN1, TMEM117, RBM22, PATZ1, TMEM70, POLB, FXR1, LSS, CDAN1, DPY19L4, SCP2, MAGOH, SLC49A3, BCAS3, PRRC2A,
NAA35, UBAC1, DAG1, SUMO1, TICAM1, TM4SF1, ATF4, CDV3, PCK2, PLK1, NLGN4X, SF3B5, SPARC, CEP85, DHFR2, HOXB2, NETO1, SRP14, LHB, PLAC8, NEMP1, RPL23, IL17RA, STEAP1, RAPGEF1,
RP2, TM2D1, GPX4, THOC7, SP100, H4C13, TMEM183A, ANXA6, TIAM1, RYR2, ARHGAP11A, ZXDB, LARP1B, SDAD1, TMC7, UBE2QL1, POLR1H, NRXN1, RPL22L1, CGB1, KIT, IMPA1, UTP6, SMIM7, DDI2,
SLC6A1, GINS2, HDAC1, MAK16, KRT19, SLC26A6, TCEAL5, KCNJ10, EEF1E1, CREM, DMAC1, ABT1, PELI2, WRN, INPP4B, CDK14, KNL1, DNAJB13, TEAD1, RASEF, WDR7, HIPK1, METTL2A, BEAN1, RPP14,
PIK3CA, WDR36, STYK1, CARM1, PHLPP2, LRRC8D, COQ2, SCD, SF3B4, BTF3L4, MRFAP1L1, WDR76, CAPNS1, ZCCHC12, FSTL1, ALKBH2, NIPSNAP1, PDE7B, WTIP, LYPLA1, CCDC107, HAPLN3, TGOLN2, PAIP2B, STAT1,
SLC37A3, P2RY6, USP44, GDE1, SMYD3, AR, UGCG, PGLS, FBXO30, YPEL1, TMEM14DP, JHY, ARMC1, SLX9, STT3B, TIMM44, TPST2, PBX3, ANKDD1A, BMERB1, PHKA2, SFMBT1, H4C3, CYB5R1, NEK2,
SLC35E2A, CEP83, BEND7, ARHGAP6, EIF3L, MBD2, PLSCR4, SHC3, GSKIP, SLFN11, KLHL21, GNAQ, CPEB2, DDX11, FFAR4, UBE4A, RNF14, RPLP0, NOTUM, CDKAL1, HOXA11, GPHRB, KLHDC1, APEH, SLC6A17,
NT5C3A, PTH1R, IFIT1, P4HA3, CFAP95, BCL10, UXT, PIK3R4, ASXL1, LIX1L, PTPRB, FAM156B, SLC27A2, JAKMIP1, COX7C, KIAA0586, TGDS, NDRG4, WDR46, COPS4, FRRS1, PTGES3L-AARSD1, USP12, EMC4, H4C2,
EIF1B, CDKL5, MCCC1, SLC25A4, TMC4, KRCC1, ATP6V1C1, TMEM106C, RNF217, RABGGTB, RBPMS2, SKA1, GPN2, SND1, INTS12, MRPL54, THOC5, FBXO45, SLC25A24, IFNGR1, COMMD9, UACA, FCSK, NVL, PIGX,
PDE10A, UHRF2, C1QBP, POLRMT, HNRNPA0, EZH2, UBXN1, PSMD4, RNF146, MLPH, NDUFAF6, CASK, AUNIP, GABRE, LSM4, TSEN2, POU4F1, MAP2K4, RNASEH2A, RIOK3, TTC4, GNAI3, BCKDHB, BMS1, TICRR,
CXCL1, NFKB1, ANXA5, AGO1, ATP5MC2, KCNQ4, RABIF, DNAJC16, TRAPPC4, FAM156A, ARIH1, ZNF852, CAST, NDUFAF3, LYST, DR1, UNC5C, POLM, NUDT13, C2CD2, ACTN1, METTL14, PCDHA5, RHOJ, GPR37,
PNPT1, THAP12, DPP4, ZSCAN12, KCNQ3, KCTD17, MTO1, OASL, DNTTIP2, UBR2, DDX41, RUMY4, ZNF585B, VKORC1, PADI2, MSRA, COL8A1, ACSM3, CBR3, PBLD, PPP4R2, KCTD8, SOAT1, EIF4EBP2, ADRA2B,
EPS15, TUBGCP5, PAPLN, WSB2, OXR1, ABHD5, TMEM183BP, KIRREL1, SHC4, ZNF585A, IFIH1, EFEMP2, AFAP1, CFAP20, IWS1, ASIC2, CTCF, ARL2BP, UIMC1, SIRT4, INPP5J, ACSL1, PRDX3, POLG, TUT4,
IGF2BP2, ALG9, CITED1, ZNF326, ODF2, TTC38, PAPPA, SNX30, LPP, NADSYN1, PXK, DDAH1, TBC1D19, A1CF, HILPDA, FAM185A, EMD, PEX12, EDN1, DOK6, USP6, INPP5F, P2RX5, BICD2, SNX8,
NOX4, UBXN6, MECR, REEP1, SYBU, TPK1, DHX16, DLST, CDK9, NEIL3, MAD1L1, NIPSNAP2, TNPO2, AGPS, WNT4, GON4L, COASY, PYGL, TBC1D13, EXO5, UPP1, TLR5, ZBTB24, NHSL2, MAEA,
WDR33, MAGOHB, THSD7B, CYC1, TIMM21, HES1, DDX46, NBEA, PHKA1, TXLNG, TOMT, FRG1, RSPH4A, DLGAP5, NUDT12, CHAMP1, CCDC125, EIF3H, EGLN3, PEX7, TMEM14EP, MICAL3, CHAF1B, CBX5, MAPKAPK3,
CALD1, NGRN, TNFRSF10A, ST3GAL3, CRKL, USP54, PXN, STAT3, PHF13, RIN2, HEATR3, PTMS, RASGRF1, CFAP70, KLHL20, PIF1, COL14A1, AGBL3, FAM32A, ALKBH5, PRSS23, JMJD7-PLA2G4B, AGFG2, GYS1, SPC24,
CIZ1, QSOX1, XRCC2, BUB1, RWDD2A, EXOSC2, BMI1, INTS6L, ABHD2, MCC, PTCD3, DSCAM, NAA16, HNRNPA1, CHCHD10, PCDHA3, RAB10, CLEC11A, CTNNBIP1, TMEM39A, EEF1G, AKAP8L, SLC25A16, ATP1B3, DHX32,
PPP4C, IFIT1B, EID2B, NFYC, GCNT2, KCNA2, VAMP8, GNS, MALSU1, G6PD, SLC36A4, RTN2, GRIK4, DDX11L8, DPM3, ATG14, METAP2, VPS18, GLIPR1L1, H4C8, DUT, SYT12, SYT14, NDFIP2, NFE2L2,
TNFRSF10D, SEH1L, NKRF, MAST2, TMSB4X, ZBTB5, TRNAU1AP, QDPR, NOTCH2, ARHGAP5, SH3GLB2, PILRB, DNAAF5, PRKCH, G3BP2, VPS37B, TIMM8A, ONECUT2, POGLUT3, MSTO1, USF3, R3HCC1, TTPAL, FOXRED2, DRD2,
SMAD1, FGF5, PIK3R1, SGO1, RICTOR, ZC3H11B, NCALD, KBTBD11, CYFIP2, EIF2B3, DBT, E2F2, TMEM53, PAFAH1B2, FUBP1, SPATA2L, HDAC4, SLC8B1, KANK1, PPCDC, SNRPE, LRRC3, MRPS24, GCA, PFDN1,
SFRP5, ERLN, PPIL3, DCAF4, GRIPAP1, FBXL5, KDR, GPR176, PYROXD1, SMU1, KANSL3, POLR2K, CCDC28B, TINF2, GATB, ZNHIT6, CAV2, RPIA, CGB8, RIPPLY2, RIOK2, NAIF1, CSTF1, GNE, MED24,
ARHGAP26, TTC28, BDH1, USP8, UBL7, CPNE1, OSR2, SLC35D2, TUBGCP3, ADGRF4, GBP3, CCDC7, USP10, COPG2, TMEM14A, OLA1, EHBP1, VTI1B, CNNM2, HIVEP3, ARFGEF1, CCNB2, LONP1, TTC23L, MDN1,
HOMER3, UTP3, MTA3, AGPAT5, ZNF562, RUMY3, FGD1, BACH2, SNRNP27, PRICKLE2, OGFRL1, NDUFB2, TMEM92, DYNC2I2, ACADM, PIP4P2, MEGF9, POLE2, TMEM69, TMEM158, TTC23, CHCHD2P9, SPECC1L, SLC61A1, ZFYVE9,
SIRAL2, POLR3A, RIMOC1, PSKH1, PALM2AKAP2, TDG, POLR2F, USP49, BEND3, MTMR6, NELFB, SS18L2, DAZAP1, HMGB3, DNM1L, CACNA2D3, FUNDC1, NCKAP1, NRG4, TPT1P8, MICOS13, ATRX, UBN1, RABL2B, HYPK,
SFXN1, CAAP1, LSM10, RPTOR, AARSD1, RERG, BSG, SLFN13, ERBB2, CCDC77, BTBD8, STAU1, HMGB1, RPRD1A, SPATA13, H4C14, AP1B1, SLC71A2, TMEM156, LANCL1, ZFP64, SEL1L, ARID3B, TBC1D2, ATP2B4,
DFFA, HGD, PPA2, ARNT, ERCC6L, DNAAF2, NKX6-1, FZD3, ADGRA1, RET, SNF8, DERL2, DBNDD2, AHCYL1, ATG5, ZNF346, SHISA2, CHST11, EIF4G3, CGB7, WBP11, SUPT5H, FAABTP, ADAM19, H2AC25,
ELK4, LRTOMT, PTPRM, AJM1, PRP4K, MSANTD2, PLAGL1, SPOUT1, PCDHA11, PHACTR3, OCIAD1, TRAPPC6B, CDH24, EVC2, AGO3, GLDN, SPTBN1, RRP15, KCTD19, MCM7, MEGF6, NPHP3, INSIG1, MPLKIP, SSU72,
BNIP3L, MACF1, NOD1, ALDH1B1, PCCA, H4C5, TFB1M, CASP3, PCIF1, POLR2D, TMED10, CDK20, AHCY, IFT74, CPSF2, FAR1, PDS5A, MTHFD1L, HRAS, ZKSCAN7, NOL7, VKORC1L1, PPM1A, STK24, NMRK1,
ANKRD13A, AXDND1, KIAA1191, PPM1M, CGB2, SLC16A10, TCF3, GPANK1, DACT2, GPRC5A, SLC5A3, RBMS3, COL7A1, ATP10D, RFT1, EXOC1, CHCHD2, CBL, RPS3, TGIF1, CALCR, MTCL1, ISY1-RAB43, MBTPS1, CLIP1,
RARG, ALKBH8, FAM13A, GADD45GIP1, MGAT5B, NUP153, CTSV, TEDC2, BRPF1, CCDC117, CXCL2, MYL6B, KIF2C, UQCC6, EDIL3, CLCN5, CDC42BPA, MTHFD2L, NAXD, HK1, GPX8, MAP3K2, AIFM2, ODAD3, MRPS21,
HP1BP3, SLC25A42, TUBB6, RNF11, SACM1L, TRIM24, GCLC, ZBTB20, SNRPD1, YWHAG, SPIRE1, DTWD1, SMTNL2, GNB1, RAB20, RSBN1, CBFB, VPS36, BTBD2, KBTBD2, UNC50, SP3, HFM1, AMACR, DDX12P,
ZRANB2, SARNP, KYAT3, UBB, HNRNPA1L2, H4C11, H2AC7, GLRA3, CASP4, TP53BP1, RBMS1, APOL1, TAMM41, FBLIM1, CYP20A1, COX7A2, DNAH11, ABL2, SLC17A5, FARS2, NAT2, EXOC4, TAF9B, H4C9, DGKG,
PNMA1, SPTLC2, NPC2, NFKB2, ALDH2, LSM5, DECR2, PBK, YY1AP1, WEE1, MTF2, ZXDA, NOL10, ATP7A, DYNLL2, ELF1, PELI3, DRG2, UTRN, DCLK1, RAPH1, WWP2, GNL3, H4C16, TOMM6,
GADL1, TPT1, TNFRSF10C, RPL19, PTHLH, MELK, DCBLD1, TBC1D14, IGFBP7, MIX23, CPAP, EIF2S3B, NHS, CASD1, SMAD4, SKA2, INTS10, TMEM11, MMP24, NSFL1C, SNRPD3, TMLHE, APPL2, ZNF385B, IPO8,
LUZP1, H4C1, LTBP3, B3GNT4, H4C12, RPS29, APBB2, TSR2, SHC1, RBM25, WDR75, CYB5B, DNAJB1, MGA, LZIC, PSMC1, KMO, ADGRL3, LIMK1, FILIP1L, CKAP2, CDNF, COTL1, PABIR1, STAU2,
VMA21, LRRIQ1, SRGN, CLK1, PLOD1, CYP2U1, NDC80, IKZF1, USP4, FAM47E-STBD1, STRIP2, YTHDF2, KCNA3, ZWINT, FEM1A, MAPRE2, DUSP19, ZNF696, PLA2G4B, NAT1, PDK1, RNF141, TRIM32, LAMTOR5, ZBTB38,
SECISBP2L, C8orf44-SGK3, GALT, RBM17, PJA2, COLEC12, PRRG4, CPLX1, GATAD2A, GM2A, CEP97, HDAC8, YOD1, SURF6, NUS1, YTHDC1, RIC3, CMTR1, RANBP9, WNT7A, UBXN2B, HSP90AA4P, CDCA8, RCAN2, CNOT6L,
PTX3, DNAJC10, RFC5, FBXO16, AP5S1, KCTD5, BNIP2, SPSB4, AMFR, FXYD6P3, NAA38, EAF1, STRIP1, FRK, TRAIP, KDM4D, NRF1, STX12, STK33, DDA1, HAS2, ZKSCAN5, MAP7D1, CBLN2, PUM1,
CSGALNACT1, RGL2, DHX33, STEAP1B, PLEKHM2, KCNH2, TP63, MINPP1, NKX6-2, PCM1, GRIN3A, BSPRY, RGS3, NUP205, ZNF408, KCTD1, VPS4A, SLCO2B1, BSDC1, HSD17B7, MRFAP1, PGM5, NAPA, LARS2, RALGAPB,
CD8A, FBXW2, GEMIN5, GOPC, HOXD1, NME1-NME2, DENND5B, TMEM14B, TROAP, ATP6V0A1, USP2, ERG, GALNT5, R3HDM1, TRIM34, MCM10, RAB18, RNF19B, TOMM7, ICMT, SMARCA2, PCED1B, MED21, SLC1A4, WDCP,
FAM204A, AVPR1B, RIMS2, EPS8, YLPM1, RASL10B, ACKR3, PRODH, HLTF, CXCR4, ISY1, NRM, STK32B, HSP90AA1, PPID, H4C6, APOC1, GRK5, ZNF266, NLGN4Y, TMCO1, GLIS3, CRHR2, SLU7, SORCS3,
EMC3, NDUFS3, PARS2, KBTBD7, PDXK, ACP2, PPP1CA, PDCD4, DDIT4L, CDC6, C2CD4B, MTHFS, GSC2, RERE, BLVRA, LTBP4, RPN2, ADARB1, TPX2, PSPC1, STIL, NUDC, FRMD6, RPL10A, ACVR1C,
NIP7, ATF6, PDCD5, TARS3

Gene set: PMC4818803-7276161.f1.xlsx-Up Regulated genes-Unnamed 27
Study: PMC4818803
